GO0051739 ammonia transmembrane transporter activity
Mus musculus, miEAA, miRWalk GO mature

microRNAs (4):
mmu-miR-136-5p, mmu-miR-15a-5p, mmu-miR-324-3p, mmu-miR-9-5p
